Organism: Homo sapiens
Source: Enrichr library Rummagene signatures
Set type: gene sets mined from supplementary tables of open-access papers
Resource: https://rummagene.com/

Labelled up (46):
ACTC1, ADGRF5, ADGRL2, ARHGAP29, ARSI, B4GALT6, CCDC3, CD55, CDKN2A, COL14A1, CRISPLD1, CYRIA, DOK5, FGF7, FLT1, GAREM1, GDAP1, GSTM1, GSTM5, GUCY1B1, IRAK3, KCNE4, KRT7, LAMA1, LRRTM2,
LSAMP, LXN, MAOB, NEFH, NLRP10, PDE3B, POSTN, PRDM6, ROR2, SHISA3, SLC7A14, SLC9A9, SPTLC3, SRGN, STEAP2, SYTL2, TBX4, TFAP2A, TUBB4B, UNC5C, USP44

Gene set: PMC4172521-acel0013-0946-sd7.xls-SEN UP-not reverted-Unnamed 1
Study: PMC4172521
